HP_FIBER_TYPE_GROUPING
Homo sapiens, MSigDB 2026.2.Hs, Human Phenotype Ontology

Fiber type grouping. An abnormal distribution of muscle fiber types in muscle tissue. Human skeletal muscle contains at least two fiber types recognizable by histochemical techniques. In transverse sections of normal skeletal muscle, type 1 and type 2 fibers are distributed in a random fashion. Grouping of fibers of the same type can be seen in certain peripheral neuropathies, thought to be due to reinnervation of denervated muscle fibers by sprouting axons. With grouping, motor units enlarge. The fibers of a motor unit, which are normally scattered, come to lie adjacent to one another. Histochemical examination shows groups of muscle fibers of the same histochemical type. [PMID:32715519]

Exact source: HP:0033685

Members (19):
ANXA11, BAG3, COL6A1, DARS2, EMILIN1, GDAP1, HSPB8, JPH1, LRP12, MYH14, POLG, REEP1, SLC5A6, SPTLC1, TPM2, TUBA4A, TWNK, WSB2, YME1L1
